abnormal synovial joint membrane morphology
Mus musculus, Mouse Genome Informatics, Mammalian Phenotype annotations of single-gene genotypes

any structural anomaly of the connective tissue membrane that lines the cavity of a synovial joint and produces the synovial fluid; it lines all internal surfaces of the cavity except for the articular cartilage of the bones

Identifier: MP:0030866
Synonyms: abnormal stratum synoviale morphology; abnormal synovial joint lining morphology; abnormal synovial layer of articular capsule morphology; abnormal synovial membrane of synovial joint morphology
Parent terms: is a abnormal synovial joint morphology

Genes whose perturbation gives this phenotype (1):
- aol: aol/aol PMID:9606425
